Organism: Mus musculus
Source: Gene Ontology annotations
Aspect: biological process
Further genes annotated only to more specific terms: 337
Evidence codes: IBA biological aspect of ancestor; IC inferred by curator; IDA direct assay; IEA electronic annotation; IGI genetic interaction; IMP mutant phenotype; ISO sequence orthology; ISS sequence or structural similarity; NAS non-traceable author statement

Genes annotated directly (74):
- Abhd12 (abhydrolase domain containing 12): involved in, IMP PMID:30643283
- Ager (advanced glycosylation end product-specific receptor): involved in, IDA PMID:10399917
- Agt (angiotensinogen): acts upstream of or within, IDA PMID:19404405; IGI with Ccl2 PMID:19404405
- Ahsg (alpha-2-HS-glycoprotein): involved in, ISS; IBA; ISO
- Akna (AT-hook transcription factor): involved in, IMP PMID:21606955
- Alox15 (arachidonate 15-lipoxygenase): involved in, ISS; IEA; ISO
- Alox5 (arachidonate 5-lipoxygenase): involved in, IMP PMID:28694473; IMP PMID:7809134; IMP PMID:7969451; ISS; 2 more
- Anxa1 (annexin A1): involved in, IMP PMID:12475898
- Arel1 (apoptosis resistant E3 ubiquitin protein ligase 1): involved in, IMP PMID:31578312
- Armh4 (armadillo-like helical domain containing 4): involved in, ISS; ISO
- Bap1 (Brca1 associated protein 1): acts upstream of or within, IMP PMID:26119930
- Bcl6 (B cell leukemia/lymphoma 6): acts upstream of or within, IMP PMID:9110977 | involved in, IBA
- Brd4 (bromodomain containing 4): involved in, ISS; ISO
- Casp1 (caspase 1): acts upstream of or within, IMP PMID:22297845 | involved in, ISS; IBA; ISO
- Casp4 (caspase 4, apoptosis-related cysteine peptidase): involved in, IDA PMID:32109412
- Ccr2 (C-C motif chemokine receptor 2): involved in, IMP PMID:28507030
- Celf1 (CUGBP, Elav-like family member 1): acts upstream of or within, ISO
- Chrna7 (cholinergic receptor, nicotinic, alpha polypeptide 7): acts upstream of or within, IMP PMID:12508119
- Clcf1 (cardiotrophin-like cytokine factor 1): involved in, NAS PMID:10500198
- Cyld (CYLD lysine 63 deubiquitinase): involved in, ISS; ISO
- Daglb (diacylglycerol lipase, beta): involved in, IMP PMID:23103940
- Dicer1 (dicer 1, ribonuclease type III): acts upstream of or within, IMP PMID:18725527
- Drosha (drosha, ribonuclease type III): acts upstream of or within, IMP PMID:18725527
- Duoxa1 (dual oxidase maturation factor 1): acts upstream of or within, IGI with Duoxa2 (regulates inflammatory response) PMID:23770197
- Duoxa2 (dual oxidase maturation factor 2): acts upstream of or within, IGI with Duoxa1 (regulates inflammatory response) PMID:23770197
- Esr1 (estrogen receptor 1 (alpha)): acts upstream of or within, IMP PMID:22659029
- Fanca (Fanconi anemia, complementation group A): acts upstream of or within, IMP PMID:24501220
- Fancd2 (Fanconi anemia, complementation group D2): acts upstream of or within, IMP PMID:24501220
- Fbxl2 (F-box and leucine-rich repeat protein 2): involved in, IDA PMID:23542741
- Ggt1 (gamma-glutamyltransferase 1): involved in, IMP PMID:12468440; IBA
- Il1r1 (interleukin 1 receptor, type I): acts upstream of or within, IMP PMID:22297845 | involved in, IBA; IEA
- Il1rl2 (interleukin 1 receptor-like 2): acts upstream of or within, IMP PMID:23064362 | involved in, IBA; IEA
- Irf3 (interferon regulatory factor 3): acts upstream of or within, IGI with Trex1 PMID:28069950
- Jak2 (Janus kinase 2): involved in, ISS; IEA; ISO
- Lacc1 (laccase domain containing 1): involved in, IMP PMID:30510070
- Lrrc19 (leucine rich repeat containing 19): involved in, IMP PMID:26776522
- Lyn (Lyn proto-oncogene, Src family tyrosine kinase): involved in, IMP PMID:16034130
- Mas1 (MAS1 proto-oncogene, G protein-coupled receptor): acts upstream of or within, IGI with Il6 PMID:19404405; IMP PMID:19404405
- Mcph1 (microcephaly, primary autosomal recessive 1): acts upstream of or within, IMP PMID:23516444
- Mgll (monoglyceride lipase): involved in, IMP PMID:17700715
- Myd88: involved in, IMP PMID:18203139
- Nfe2l1 (nuclear factor, erythroid derived 2,-like 1): acts upstream of or within, IMP PMID:29149604; IMP PMID:29400713
- Nlrp3 (NLR family, pyrin domain containing 3): acts upstream of or within, IMP PMID:22297845 | involved in, IBA
- Nlrp6 (NLR family, pyrin domain containing 6): acts upstream of or within, IMP PMID:23696660 | involved in, IMP PMID:21543645; IBA
- Nod2 (nucleotide-binding oligomerization domain containing 2): acts upstream of or within, IMP PMID:19218085 | involved in, ISS; ISO
- Nr1d2 (nuclear receptor subfamily 1, group D, member 2): involved in, IMP PMID:15623503
- Park7 (Parkinson disease (autosomal recessive, early onset) 7): involved in, IMP PMID:19276172
- Pglyrp2 (peptidoglycan recognition protein 2): acts upstream of or within, IMP PMID:19218085; IMP PMID:22048773
- Pik3ap1 (phosphoinositide-3-kinase adaptor protein 1): involved in, IMP PMID:22187460
- Pmp22 (peripheral myelin protein 22): acts upstream of or within, IMP PMID:23847051
- Ptges (prostaglandin E synthase): involved in, IMP PMID:12835414
- Pycard (PYD and CARD domain containing): acts upstream of or within, IMP PMID:22002608; IMP PMID:22297845 | involved in, IEA; ISO
- Rela (Rela proto-oncogene, NFKB subunit): acts upstream of or within, IMP PMID:24501220 | involved in, IDA PMID:21131967
- Rictor (RPTOR independent companion of MTOR, complex 2): acts upstream of or within, IMP PMID:24740015
- Sbno2 (strawberry notch 2): involved in, IMP PMID:18025162; IBA; IEA; ISO
- Scgb1a1 (secretoglobin, family 1A, member 1): acts upstream of or within, IDA PMID:15356574
- Sema7a (sema domain, immunoglobulin domain (Ig), and GPI membrane anchor, (semaphorin) 7A): involved in, IDA PMID:17377534; IBA
- Setd6 (SET domain containing 6): involved in, ISS; IEA; ISO
- Shpk (sedoheptulokinase): involved in, IDA PMID:22682222
- Slc7a2 (solute carrier family 7 (cationic amino acid transporter, y+ system), member 2): acts upstream of or within, IMP PMID:17003120
- Spata2 (spermatogenesis associated 2): involved in, ISS; IBA; IEA; ISO
- Sting1: acts upstream of or within, IGI with Trex1 PMID:28069950
- Stk39 (serine/threonine kinase 39): acts upstream of or within, IDA PMID:21705622
- Tbc1d23 (TBC1 domain family, member 23): acts upstream of or within, IMP PMID:22312129
- Tlr4 (toll-like receptor 4): involved in, IMP PMID:18203139
- Tlr9 (toll-like receptor 9): involved in, IMP PMID:18203139
- Tnc (tenascin C): involved in, IMP PMID:10594729
- Tnf (tumor necrosis factor): acts upstream of or within, IDA PMID:24349514
- Tnfsf4 (tumor necrosis factor (ligand) superfamily, member 4): involved in, IDA PMID:12355440
- Trex1 (three prime repair exonuclease 1): acts upstream of or within, IGI with Irf3 PMID:28069950; IGI with Sting1 PMID:28069950
- Ufl1 (UFM1 specific ligase 1): involved in, ISS
- Usp18 (ubiquitin specific peptidase 18): involved in, ISS; IEA
- Xcl1 (chemokine (C motif) ligand 1): involved in, IC PMID:11181058; ISS
- Zbp1 (Z-DNA binding protein 1): involved in, IMP PMID:31630209

Genes annotated directly: involved in, ISO (6):
- Bst1 (bone marrow stromal cell antigen 1)
- Cma1 (chymase 1, mast cell)
- Foxp1 (forkhead box P1)
- Ifi207 (interferon activated gene 207)
- Nlrp1a (NLR family, pyrin domain containing 1A)
- Nlrp1b (NLR family, pyrin domain containing 1B)

Genes annotated directly: involved in, IBA (14):
- Nlrp9b (NLR family, pyrin domain containing 9B)
- Nlrp4c (NLR family, pyrin domain containing 4C)
- Grn (granulin)
- Nlrp5 (NLR family, pyrin domain containing 5)
- Nlrp14 (NLR family, pyrin domain containing 14)
- Nlrp10 (NLR family, pyrin domain containing 10)
- Nlrp4a (NLR family, pyrin domain containing 4A)
- Nlrp4f (NLR family, pyrin domain containing 4F)
- Nlrp9a (NLR family, pyrin domain containing 9A)
- Nlrp12 (NLR family, pyrin domain containing 12)
- Bcl6b (B cell CLL/lymphoma 6, member B)
- Nlrp9c (NLR family, pyrin domain containing 9C)
- Nlrp4b (NLR family, pyrin domain containing 4B)
- Nlrp4e (NLR family, pyrin domain containing 4E)

Genes annotated directly: involved in, IEA; ISO (4):
- Ace2 (angiotensin converting enzyme 2)
- Adamts12 (ADAM metallopeptidase with thrombospondin type 1 motif 12)
- Letmd1 (LETM1 domain containing 1)
- Psma6 (proteasome subunit alpha 6)

Genes annotated directly: involved in, IEA (4):
- Gpsm3 (G-protein signalling modulator 3 (AGS3-like, C. elegans))
- Il12b (interleukin 12b)
- Il1rl1 (interleukin 1 receptor-like 1)
- Mefv (Mediterranean fever)

Complexes and other annotated entities (1):
- Tenascin-C complex: involved in, IMP PMID:10594729

GO term: regulation of inflammatory response
Any process that modulates the frequency, rate or extent of the inflammatory response, the immediate defensive reaction (by vertebrate tissue) to infection or injury caused by chemical or physical agents.
Identifier: GO:0050727
Parent terms: is a regulation of defense response; is a regulation of response to external stimulus
Regulates: regulates inflammatory response
Child terms with annotated genes: regulation of acute inflammatory response (62); regulation of chronic inflammatory response (11); regulation of inflammatory response to antigenic stimulus (45); negative regulation of inflammatory response (192); positive regulation of inflammatory response (177); regulation of respiratory burst involved in inflammatory response (9); regulation of inflammatory response to wounding (14); regulation of neuroinflammatory response (41); regulation of histamine secretion by mast cell (4)
